nucleotidyltransferase activity (GO:0016779)
Danio rerio, FishEnrichr library GO Molecular Function 2018

Set type: genes annotated to a Gene Ontology molecular function

Genes (9):
- yrdc (yrdC N(6)-threonylcarbamoyltransferase domain containing)
- aptx (aprataxin)
- crppa (CDP-L-ribitol pyrophosphorylase A)
- si:ch211-153b23
- hint3 (histidine triad nucleotide binding protein 3)
- si:dkey-25e12
- dntt (deoxynucleotidyltransferase, terminal)
- mocs3 (molybdenum cofactor synthesis 3)
- poln (polymerase (DNA directed) nu)
